Organism: Homo sapiens
Source: Enrichr library ARCHS4 TFs Coexp
Set type: genes whose expression correlates most with the named gene across public RNA-seq samples
Resource: http://amp.pharm.mssm.edu/archs4

Genes (299):
ADNP RUFY2 ZNF37A RGPD5 RP11-386I23.1 RP11-124L9.2 PAK5 SPDYA ZNF969P CUL5 SMU1 CCDC169 CBX5 RAD52 GALNT18 KIAA1549 PDK1 CNOT7 OPRM1 LDHAL6CP NBEA BIRC6 RP11-366M4.11 RP11-455G16.1 ENAH
LRRC7 ANXA13 MAP3K2 SANBR NDUFA8P1 HMGB1P24 BMS1P1 AEBP2 INSR FSD1L RP11-147I3.1 TRIM2 ODF2L STRN3 HELZ SAMD8 ZNF708 DDX3X RP11-646I6.3 ZNF224 XKR5 CTC-559E9.6 MORF4L1 SH2D6 RPS27AP3
STARD6 IFT81 ZNF471 SPATA6L FRK LCORL ZNF621 UBE2Q2P1 KLHL24 TRIP11 ARID1B IGFL4 ANKRD12 XPR1 WAPL KLHL7 DNAJA2 CASP2 BNIP3P10 PNPLA5 KLF12 TIGD1 INTS6 SENP5 KCNV1
GTF2IP7 RUNX1T1 PRTFDC1 TNRC6B IL7 PTBP2 N4BP2 ZBTB37 ARID4B EEA1 LHFPL5 OLA1P3 WEE1 RO60 PABPC1P11 DAB1 CTD-2554C21.2 WSB1 CACUL1 PGAP1 BMP2KL RP11-697N18.3 SLX4IP FNIP1 RGPD6
SGPL1 RP11-579O24.1 BRWD1 AKAP9 TSC22D2 BTF3L4 FAM228B CCDC144A ASB3 ALG10B NREP RAB11FIP1P1 PHC3 PTEN ZNF451 MDM4 MYT1L SOX4 MARCHF6 ZNF644 BOD1L1 IQGAP2 CFAP69 ARRDC3 ZNF529
MARK1 DAAM1 PPHLN1 LIN7A LIN7C GTF2F2P1 THAP12P9 ETNK1 ZNF250 ERV3-1 SOX11 TBL1XR1 FNBP1L ERCC6L2 ZNF506 ZNF91 PRKCA RP11-524C21.1 SLC71A3P TMC2 BCLAF3 ACVR2A CEP95 KDM5D INO80D
NHSL1 UBE2Q2P2 BAZ2B DCUN1D1 MAP1B TRAPPC3L RFX3 RPAP2 SLCO5A1 GDAP1 PXYLP1 ZNF286B ANKRD36 C3orf70 KMT2E FSIP2 HAPSTR1 ATRX TPRKBP2 ZNF382 CWC25 DELEC1 MAPK1IP1L MIPOL1 TOR1AIP2
MCPH1 TCF4 NUDT3 ASB4 USP31 TULP4 STMN1 C2orf92 AL365202.1 TUBA1A SUCLG2P4 RP11-749H20.3 NIT2 MLLT11 RICTOR FRMD5 SFT2D2 REDIC1 AMN1 BLTP1 ANKRD10 SBNO1 CLOCK RBM5 PCDH19
UACA USP3 BMS1P17 MGA RSPRY1 ZNF154 BTBD7 NKTR RP11-203I2.2 MBD5 FGFR1OP2 KMT2C UBXN7 OBSCN-AS1 CSNK1A1 TTC3 ATAD2B ZNF292 AC074367.1 PHIP RCBTB2 CEP350 ADAM1A AMER2 NOL4
RP1-76C18.1 KITLG ZNF264 PUM2 DCX TUT4 FRG1HP ANKRD36B RPL21P32 RP4-635E18.9 MAP2 RP11-2J18.1 ZNF606 NKAIN2 CHD7 NPAP1 TAOK1 TPH2 LRRTM4 SIRAL2 ELAVL4 EPM2AIP1 AP002962.1 NEMF TMPPE
GPR137C SPTLC1P1 ASTN2 DYNAP ZNF791 EFHC1 FBXO21 AC024560.3 SMAD2 XRN1 GDAP2 PAFAH1B2 GFRA2 POU6F1 SMAD9 CYP46A1 TP53BP1 DPYSL2 ZDHHC15 LRRC40 SECISBP2 PAPOLA VEZT CRMP1 TPTE2P2
ZNF34 NHLRC2 ZNF430 PCDHB9 ADGRD2 RP11-173A8.2 FBXL20 CHSY1 AC108868.3 INTU CXADR ASH1L RP11-453N18.1 MYEF2 MAGI2 FGF13 KIFAP3 CLCN3P1 PHKG2 SMG1 ANKRD36C RP11-252A24.2 TEX35 RFK

Set: LCOR human tf ARCHS4 coexpression
